GO term: nuclear polyadenylation-dependent antisense transcript catabolic process
Species: Homo sapiens
Database: Gene Ontology annotations
Description: The chemical reactions and pathways occurring in the nucleus and resulting in the breakdown of an antisense transcript, initiated by the enzymatic addition of a sequence of adenylyl residues (polyadenylation) at the 3' end the target antisense transcript.
Identifier: GO:0071040
Parent terms: is a antisense RNA transcript catabolic process
Aspect: biological process
Evidence codes: IBA biological aspect of ancestor

Genes annotated directly (1):
- EXOSC10 (exosome component 10): involved in, IBA
